Organism: Homo sapiens
Source: miEAA, miRTarBase mature

microRNAs (44):
hsa-miR-1273h-5p hsa-miR-149-3p hsa-miR-1827 hsa-miR-1910-3p hsa-miR-2467-3p hsa-miR-30b-3p hsa-miR-30c-1-3p hsa-miR-30c-2-3p hsa-miR-3202 hsa-miR-34b-3p hsa-miR-3614-5p hsa-miR-3689a-3p hsa-miR-3689b-3p hsa-miR-3689c hsa-miR-3714 hsa-miR-3929 hsa-miR-4478 hsa-miR-4533 hsa-miR-4649-3p hsa-miR-4722-5p hsa-miR-4728-5p hsa-miR-4768-3p hsa-miR-485-5p hsa-miR-490-3p hsa-miR-5690
hsa-miR-605-3p hsa-miR-619-3p hsa-miR-6500-3p hsa-miR-6511a-5p hsa-miR-665 hsa-miR-6779-5p hsa-miR-6780a-5p hsa-miR-6785-5p hsa-miR-6788-5p hsa-miR-6799-5p hsa-miR-6808-5p hsa-miR-6883-5p hsa-miR-6884-5p hsa-miR-6893-5p hsa-miR-7106-5p hsa-miR-7160-5p hsa-miR-887-5p hsa-miR-890 hsa-miR-940

microRNA set: ZNF674
